# commissural neuron differentiation in spinal cord

Organism: Xenopus tropicalis
Source: Gene Ontology annotations
Aspect: biological process
Evidence codes: IBA biological aspect of ancestor

The process in which neuroepithelial cells in the ventral neural tube acquire specialized structural and/or functional features of commissural neurons. Commissural neurons in both vertebrates and invertebrates transfer information from one side of their bodies to the other through the midline. Differentiation includes the processes involved in commitment of a cell to a specific fate.

Genes annotated directly (1):
- draxin (dorsal inhibitory axon guidance protein): involved in, IBA

Identifier: GO:0021528
Parent terms: is a cell differentiation in spinal cord; is a central nervous system neuron differentiation
